# FOXE1 (forkhead box E1)

Organism: Homo sapiens
Source: ChEA3 tissue library, liver
Content: genes co-expressed with the factor in samples of this tissue

Co-expressed genes (300):
CALHM3, HOXC13, FOXL2, IGFL1P1, HCN2, EIF1P4, SLC7A5, BEGAIN, HOXC11, TEX36, TRIP13, GBX2, MGAT5B, GPR156, FOXM1, SH3GL2, KIAA1549, LRFN4, MCIDAS, MYO10, LLNLR-271C9.1, JPH3, FBXL16, DMRTA2, DLX4,
CCT5, ALPP, CCN5, RNF182, GLP2R, FOXN1, MCM2, KCNJ12, NSUN2, NUP188, RP11-810P12.1, CCDC166, TKT, DPY19L2P5, HOXC9, CIZ1, SET, KIF26A, NCAPD2, HUWE1, BASP1, SBK3, SIX2, LY6K, HOXC10,
TCOF1, EEF1A2, SNRNP200, ADCY3, CHRM4, LRP8, CDC6, NCOR2, YBX1, WNT10B, CLPTM1L, RAD21, CAD, FTSJ1, ICE1, PODXL2, MYO1E, HMX3, ANLN, FOXL2NB, AVPR2, FAM81A, RPL7P3, SMC1A, INCENP,
PKN3, SLC6A7, NYAP2, PLCD3, AC016717.1, TEAD1, CEP55, ZMYND19, IRAK1, PRSS21, FOLR1, UHRF1, NCAPG2, PRRC2B, HOXC5, SPMAP2, CEP72, SHISAL1, TRABD2A, GTF3C4, SLC38A1, GRIN2D, KRT80, ARHGAP39, CHAF1A,
LMO1, CTC-295J13.3, MFSD12, KCNJ18, SMIM45, CD55, RIBC2, E2F7, SPINK13, CEACAMP11, SPDL1, CDK5R2, CRTC3, C5orf34, HOXC6, SLC16A6, OR2Z1, HPDL, TMEM250, TSSK5P, ELF4, NONO, RP11-666O2.4, CHML, NUP160,
HNRNPA1P33, PASD1, NELFB, COL6A4P1, PIK3C2B, PRPF8, PLEC, RRP1B, PPP1R26, SIM2, ZNF860, KRT9, HNRNPA1P38, RP11-546B8.6, DYNC1H1, EEF1G, CDKN2A, RFWD3, GCN1, NPM1P9, NACC1, PKM, KIF18B, AHRR, CITED1,
ARL14EPL, NKD2, OR51B4, IPO7, DDX23, ECT2, L1CAM, DNAAF5, WBP11, PSMC3IP, PHF19, NPTX1, TLX3, FEN1, STIP1, NUP205, EXOSC2, DHX37, RAB35, FLNA, DYNC2I2, RIMS4, CAMSAP1, ENTR1, MN1,
SPINK6, MYBL2, PGAM5, RPL8, DBF4B, QSOX2, IQGAP1, RABL6, OLR1, HR, SENP3, CTD-2228K2.2, CHD3, ALPI, MYPN, BCAR3, ART1, ECEL1P3, TIMELESS, GART, RP11-989E6.13, NIBAN2, KLHL35, RP1-258N20.3, ASF1B,
EYA4, RHOV, CTD-2571E19.3, PPM1G, KRT81, MSLNL, NUP210, SPINK5, PITX1, PTBP1, CH507-42P11.2, LDHB, MNX1, IMPDH1, PITPNM1, NOP2, NEURL1, CBX2, JADE2, HNRNPAB, POLA1, RACGAP1, TOR4A, MED22, EIF4G1,
NDOR1, PLP2, RP11-428O23.1, MMP17, AC073415.2, LHX5, RP11-622C24.1, TONSL, ABCF2, CDK16, AE000658.25, GOLGA8UP, RPL12, TBX1, SSRP1, LARP1, RNF212, HASPIN, HNRNPUL1, NDC1, LIMA1, MPP2, COX4I1P2, AC005559.3, MUC12,
AC138647.1, EIF3B, NMNAT2, KRT7, ZWINT, PRR11, LIMCH1, RRM1, RPL35, EFTUD2, HDGF, SLC12A3, RAN, RP11-564D11.3, ANKRD13B, CDC25B, MCM3, PRKCI, TMEM178B, EGFR, NCR3LG1, TBC1D28, RFC5, RPS6KA4, BTBD3,
CREG2, TSR1, SLC35F3, LPCAT1, DRGX, NPY4R2, ALPG, AC024162.2, CLSPN, TRIM28, RPLP0, RP1-290F12.3, RP11-373E16.1, RP11-451F20.1, C20orf141, GPRIN1, TINCR, ACTN4, HNRNPK, IRS4, SPIN1, AC092570.1, LMNB2, POLA2, SF3B3
